TG(22:1(13Z)/18:1(11Z)/22:2(13Z,16Z))
Homo sapiens, Harmonizome dataset HMDB Metabolites of Enzymes

Link: http://www.hmdb.ca/metabolites/HMDB51568
Set type: metabolite
Association: protein-metabolite associations by manual literature curation
Measurement: association by literature curation

Genes (34):
- APOA1 (apolipoprotein A1)
- APOA4 (apolipoprotein A4)
- APOA5 (apolipoprotein A5)
- APOB (apolipoprotein B)
- APOC3 (apolipoprotein C3)
- APOE (apolipoprotein E)
- CD36 (CD36 molecule (CD36 blood group))
- CEL (carboxyl ester lipase)
- CES1 (carboxylesterase 1)
- CETP (cholesteryl ester transfer protein)
- CPT1A (carnitine palmitoyltransferase 1A)
- CPT1B (carnitine palmitoyltransferase 1B)
- CPT2 (carnitine palmitoyltransferase 2)
- DGAT1 (diacylglycerol O-acyltransferase 1)
- DGAT2 (diacylglycerol O-acyltransferase 2)
- LIPA (lipase A, lysosomal acid type)
- LIPC (lipase C, hepatic type)
- LIPE (lipase E, hormone sensitive type)
- LIPF (lipase F, gastric type)
- LIPG (lipase G, endothelial type)
- LPL (lipoprotein lipase)
- MGLL (monoglyceride lipase)
- MOGAT1 (monoacylglycerol O-acyltransferase 1)
- MOGAT2 (monoacylglycerol O-acyltransferase 2)
- MOGAT3 (monoacylglycerol O-acyltransferase 3)
- MTTP (microsomal triglyceride transfer protein)
- P4HB (prolyl 4-hydroxylase subunit beta)
- PLB1 (phospholipase B1)
- PNLIP (pancreatic lipase)
- PNLIPRP1 (pancreatic lipase related protein 1)
- PNLIPRP2 (pancreatic lipase related protein 2 (gene/pseudogene))
- PNPLA3 (patatin like domain 3, 1-acylglycerol-3-phosphate O-acyltransferase)
- PNPLA4 (patatin like domain 4, phospholipase and triacylglycerol lipase)
- SLC27A1 (solute carrier family 27 member 1)
